Disease: biliary tract disease
Species: Mus musculus
Database: Alliance of Genome Resources disease annotations
Description: A hepatobiliary disease that is located in the biliary tract.
Identifier: DOID:9741
Synonyms: BILIARY TRACT ABNORMALITY; biliary tract diseases
Parent terms: is a hepatobiliary disease
Child terms with annotated genes: biliary tract benign neoplasm (142); gallbladder disease (82); cholelithiasis (10); bile duct disease (360)
Further genes annotated only to more specific terms: 396
Evidence codes: IEA electronic annotation

Associated genes (1):
- Fgf2 (fibroblast growth factor 2): marker via orthology, IEA based on FGF2 (Hsa)
